Organism: Homo sapiens
Source: Enrichr library DisGeNET
Set type: genes associated with a disease
Resource: https://www.disgenet.org

Genes (18):
- ATR (ATR checkpoint kinase)
- BGN (biglycan)
- COL2A1 (collagen type II alpha 1 chain)
- DYM (dymeclin)
- EIF2AK3 (eukaryotic translation initiation factor 2 alpha kinase 3)
- EXT1 (exostosin glycosyltransferase 1)
- FGFR3 (fibroblast growth factor receptor 3)
- FLNA (filamin A)
- GPX4 (glutathione peroxidase 4)
- IFT172 (intraflagellar transport 172)
- IFT52 (intraflagellar transport 52)
- NPR2 (natriuretic peptide receptor 2)
- PRKAR1A (protein kinase cAMP-dependent type I regulatory subunit alpha)
- RMRP (RNA component of mitochondrial RNA processing endoribonuclease)
- RUNX2 (RUNX family transcription factor 2)
- SRCAP (Snf2 related CREBBP activator protein)
- TBL1XR1 (TBL1X/Y related 1)
- TRPS1 (transcriptional repressor GATA binding 1)

Gene list: Cone-shaped epiphyses of the phalanges of the hand
